Set: Substance Dependence
Species: Homo sapiens
Database: Enrichr library DisGeNET
Set type: genes associated with a disease
Resource: https://www.disgenet.org

Genes (139):
GABRG2 SYNE1 DDX1 PIWIL1 ADH1A TIAM2 DRD2 CFTR GBA3 NRCAM PPP1R1B CSRP3 ALDH2 CSRNP3 FHOD3 FARP1 PKNOX2 OPRD1 GABRA2 AFF3 ADH4 C5orf63 CHCHD3 SPMIP5 FHIT
MYO5C EHHADH AKAP7 FKBP5 INSR LIMCH1 CYP2D6 OPRM1 TMPRSS7 PATJ SEMA6D SLC10A2 PACS1 DRD5 DSCAM PMAIP1 MKNK1 SERPINA1 DNAH8 ZNF385D TENM2 PDYN SLC6A4 GRM7 PARVA
NME7 GRIK2 MACROD2 ABCC4 ADARB2 ANKK1 SLC18A2 CNR1 SLK FKBP15 TTC12 CSMD1 SLC2A13 C19orf18 LDLRAD3 NRXN3 RAD51B RHBDD3 ZNF366 BDNF FAM184A CD274 FRMD4A CXCL14 CTNNA3
MPC1 TTC21B DOCK1 PCDH15 NPY XYLT1 XPO6 CHRM2 PBX1 CERS6 AKR1A1 DRD1 CSMD3 RTL6 THSD4 PRPF4 SLC45A2 MAOA AGBL4 CDCP1 SAMD4A HYCC1 LRMDA KLF12 SLC22A3
QSOX1 MSRA ZNF804A MPP7 MYO6 HTR1B ZNF606 CCDC91 CHRNA5 HSPA12A GRM5 EIPR1 POLR1D OPRK1 CADPS2 ETV6 PRKCH PRKCE PDE1C ATP1B1 PLA2R1 COL25A1 BCAR3 FAAH CHD1L
GRIA4 ANO4 COLEC12 ABLIM1 XKR4 WDR11 POMC ADH7 CDH13 OR51E1 FAM184B BPIFA2 NCAM1 APPL2
